Compounds and their targets, DGIdb
Organism: Homo sapiens

GSK866: NR3C1 (agonist; GuideToPharmacology)
COMPOUND 17 [PMID: 29741897]: NR3C1 (agonist; GuideToPharmacology)
ZK216348: NR3C1 (agonist; GuideToPharmacology)
RU28362: NR3C1 (agonist; GuideToPharmacology)
BI 653048: NR3C1 (agonist; GuideToPharmacology)
ORG 214007-0: NR3C1 (agonist; GuideToPharmacology)
LEO 134310: NR3C1 (agonist; GuideToPharmacology)
C108297: NR3C1 (agonist; GuideToPharmacology)
AZD2906: NR3C1 (agonist; GuideToPharmacology)
AZD9567: NR3C1 (agonist; GuideToPharmacology); PGR (agonist; GuideToPharmacology); NR3C2 (agonist; GuideToPharmacology)
AZD-5423: NR3C1 (inhibitor, modulator; ChEMBL, GuideToPharmacology); RIPK3 (inhibitor; GuideToPharmacology)
RELACORILANT: NR3C1 (inhibitor; ChEMBL, TTD)
ORG-34517: NR3C1 (inhibitor; ChEMBL, TTD)
CORT 108297: NR3C1 (inhibitor; ChEMBL, TdgClinicalTrial)
MIRICORILANT: NR3C1 (inhibitor; GuideToPharmacology)
ZK112993: NR3C1 (inhibitor; GuideToPharmacology); PGR (inhibitor; GuideToPharmacology); NR3C2 (inhibitor; GuideToPharmacology)
PMID27551786-Compound-IV: NR3C2 (TTD)
BR-4628: NR3C2 (TTD)
PMID27551786-Compound-106: NR3C2 (TTD)
PMID27551786-Compound-138: NR3C2 (TTD)
PMID27551786-Compound-I: NR3C2 (TTD)
PMID27551786-Compound-III: NR3C2 (TTD)
ZK-91587: NR3C2 (TTD)
LY-2623091: NR3C2 (TTD)
Nerenone: NR3C2 (TTD)
PMID27551786-Compound-II: NR3C2 (TTD)
FLUDROCORTISONE ACETATE: NR3C2 (agonist; ChEMBL)
DESOXYCORTICOSTERONE PIVALATE: NR3C2 (agonist; ChEMBL, TEND, TTD, TdgClinicalTrial); AR (DTC)
DESOXYCORTICOSTERONE ACETATE: NR3C2 (agonist; ChEMBL, TTD); AR (DTC)
CORTICOSTERONE: NR3C2 (agonist; GuideToPharmacology); AR (DTC); NFE2L2 (DTC)
BENZODROCORTISONE: NR3C2 (agonist; GuideToPharmacology); NR3C1 (agonist; GuideToPharmacology)
FLUDROCORTISONE: NR3C2 (agonist; GuideToPharmacology, TEND, TTD, TdgClinicalTrial); AR (DTC, TTD)
LY2623091: NR3C2 (inhibitor; ChEMBL)
CANRENOATE POTASSIUM: NR3C2 (inhibitor; ChEMBL); AR (DTC)
PF-03882845: NR3C2 (inhibitor; ChEMBL, GuideToPharmacology); AR (inhibitor; GuideToPharmacology); PGR (inhibitor; GuideToPharmacology)
EPLERENONE: NR3C2 (inhibitor; ChEMBL, GuideToPharmacology, TEND, TTD, TdgClinicalTrial); ATP1A1 (PharmGKB)
FINERENONE: NR3C2 (inhibitor; ChEMBL, GuideToPharmacology, TTD)
MT-3995: NR3C2 (inhibitor; ChEMBL, TTD)
XL550: NR3C2 (inhibitor; ChEMBL, TTD)
APARARENONE: NR3C2 (inhibitor; GuideToPharmacology)
